uveoparotid fever
Xenopus tropicalis, Alliance of Genome Resources disease annotations

A sarcoidosis that is characterized by unilateral facial nerve palsy, parotid gland enlargement, anterior uveitis, and low grade fever, and develops_from a type IV hypersensitivity reaction with noncaseating granulomatous infiltration of especially the parotid glands which compresses the facial nerve.

Identifier: DOID:13404
Synonyms: Heerfordt's syndrome; Heerfordt syndrome; uveoparotid fevers; uveoparotitis
Parent terms: is a sarcoidosis
Evidence codes: IEA electronic annotation

Associated genes (1):
- mhc2-dab (major histocompatibility complex, class II, DA beta): implicated via orthology, IEA based on HLA-DRB1 (Hsa)
